Relations of Homo sapiens C2orf68 in curated interaction databases, through Pathway Commons

C2orf68 interacts with AXIN2 (IntAct/BioGRID) [PMID 32296183]; DDHD2 (IntAct/BioGRID) [PMID 26186194, 28514442, 33961781]; ELAVL1 (BioGRID) [PMID 19322201]; GMNN (IntAct/BioGRID) [PMID 26186194, 28514442, 33961781]; GNE (IntAct/BioGRID) [PMID 26186194, 28514442, 33961781]; GUK1 (BioGRID) [PMID 33961781]; H2BC18 (IntAct/BioGRID) [PMID 30021884]; HSPA9 (IntAct/BioGRID) [PMID 28514442]; HYPK (IntAct/BioGRID) [PMID 32296183]; JOSD2 (BioGRID) [PMID 33961781]; KANK2 (IntAct/BioGRID) [PMID 32296183]; KEAP1 (IntAct/BioGRID) [PMID 32296183]; KLHL15 (IntAct/BioGRID) [PMID 26186194, 28514442, 33961781]; KRT40 (IntAct/BioGRID) [PMID 32296183]; KRTAP1-3 (IntAct/BioGRID) [PMID 32296183]; KRTAP10-8 (IntAct/BioGRID) [PMID 32296183]; NAGK (BioGRID) [PMID 26186194]; PIR (IntAct/BioGRID) [PMID 26186194, 28514442, 33961781]; RAB3IL1 (IntAct/BioGRID) [PMID 32296183]; RAF1 (BioGRID) [PMID 36244648]; SIVA1 (IntAct/BioGRID) [PMID 32296183]; SMG6 (IntAct/BioGRID) [PMID 26186194, 28514442, 33961781]; SPRED1 (IntAct/BioGRID) [PMID 32296183]; TNNI1 (IntAct/BioGRID) [PMID 32296183]; XPO1 (BioGRID) [PMID 26673895].
C2orf68 interacts with ZBTB14 (IntAct/BioGRID) [PMID 32296183]; ZRANB1 (BioGRID) [PMID 35944360].